# CINITAPRIDE

Organism: Homo sapiens
Source: Probes & Drugs

Targets (22):
- HTR1A (5-hydroxytryptamine receptor 1A): agonist
- SLC6A4 (solute carrier family 6 member 4): biochemical pActivity 4.85
- KCNH2 (potassium voltage-gated channel subfamily H member 2): biochemical pActivity 6.51
- SLC6A2 (solute carrier family 6 member 2): biochemical pActivity 4.62
- DRD2 (dopamine receptor D2): biochemical pActivity 7.42
- HTR2B (5-hydroxytryptamine receptor 2B): biochemical pActivity 8.64; cellular pActivity 6.72
- HTR2A (5-hydroxytryptamine receptor 2A): antagonist; biochemical pActivity 8.05; cellular pActivity 7.16
- HRH3 (histamine receptor H3): biochemical pActivity 5.23
- HRH1 (histamine receptor H1): biochemical pActivity 4.57
- ADRA2C (adrenoceptor alpha 2C): biochemical pActivity 5.89
- HTR4 (5-hydroxytryptamine receptor 4): agonist
- MLNR (motilin receptor): biochemical pActivity 5.09
- GABRA1 (gamma-aminobutyric acid type A receptor subunit alpha1): biochemical pActivity 4.85
- ADRA2B (adrenoceptor alpha 2B): biochemical pActivity 5.03
- OPRK1 (opioid receptor kappa 1): biochemical pActivity 5.04
- SLC6A3 (solute carrier family 6 member 3): biochemical pActivity 4.7
- CHRNA4 (cholinergic receptor nicotinic alpha 4 subunit): biochemical pActivity 4.82
- CHRM3 (cholinergic receptor muscarinic 3): biochemical pActivity 4.89
- ADRB2 (adrenoceptor beta 2): biochemical pActivity 4.8
- HTR3A (5-hydroxytryptamine receptor 3A): biochemical pActivity 4.66
- CHRM1 (cholinergic receptor muscarinic 1): biochemical pActivity 4.85
- DRD3 (dopamine receptor D3): biochemical pActivity 7.42
